GO term: RNA transmembrane transporter activity
Species: Homo sapiens
Database: Gene Ontology annotations
Description: Enables the transfer of RNA, ribonucleic acid, from one side of a membrane to the other.
Identifier: GO:0051033
Parent terms: is a nucleic acid transmembrane transporter activity
Aspect: molecular function
Evidence codes: IBA biological aspect of ancestor

Genes annotated directly (2):
- SIDT1 (SID1 transmembrane family member 1): enables, IBA
- SIDT2 (SID1 transmembrane family member 2): enables, IBA
